ubiquitin conjugating enzyme binding
Arabidopsis thaliana, Gene Ontology annotations

Binding to a ubiquitin conjugating enzyme, any of the E2 proteins.

Identifier: GO:0031624
Parent terms: is a ubiquitin-like protein conjugating enzyme binding
Aspect: molecular function
Evidence codes: IBA biological aspect of ancestor; IPI physical interaction

Genes annotated directly (2):
- AT1G09060 (JmjC domain protein JMJ24): enables, IPI with UBC10 PMID:26979329
- BB (RING/U-box superfamily protein): enables, IPI with UBC10 PMID:16461280; IBA

Genes annotated directly: enables, IBA (42):
AT3G45570, ARI7, ARI16, ARI13, ARI12, ARI11, AT3G45555, AT5G37560, AT5G63740, AT3G43750, AT3G26750, AT3G45480, ARI9, AT2G25370, AT2G26135, AT3G45540, ARI15, ARI1, AT3G45560, ARI10, AT3G45510, AT2G21420, AT3G45470, ARI2, AT5G60250,
AT3G47180, AT2G25360, ARI4, AT5G52150, AT2G26130, ARI5, ARI8, ARI6, AT4G19670, ARI14, AT5G52155, AT3G43180, AT3G53690, AT3G45580, NHL8, AT5G07640, ARI3
